# LINC01534

Organism: Homo sapiens
Source: Enrichr library lncHUB lncRNA Co-Expression
Set type: genes whose expression correlates most with the named gene across public RNA-seq samples
Resource: https://amp.pharm.mssm.edu/lnchub/

Genes (100):
ACCS, ALKBH6, ANKAR, ARIH2OS, ARL17A, ARL17B, BORCS8, CCDC200, CLDND2, DUSP28, DXO, ETV2, FAM117A, FAM186B, FAM228B, FAM229A, FMC1, GOLGA8R, HEMK1, HSH2D, IMMP1L, LIN37, NAA80, NDUFV3, NGLY1,
NIPSNAP3B, NPIPB6, NPIPB8, NPIPB9, NPRL2, NUDT13, OGT, OR13D1, PGBD4, POLG2, POLR2J2, PPP1R3E, QTGAL, RAB37, REXO5, SDHAF1, SEPTIN6, SMIM8, SPATA24, SPDYE17, SPDYE21, SPDYE3, SPDYE8, SPDYE9, SPN,
STKLD1, TEC, TRIM73, TSLIG3C, TSSK3, TZMP1, U2AF1L4, USE1, VN1R1, WDR88, YPEL1, ZFP14, ZFP82, ZNF141, ZNF169, ZNF221, ZNF226, ZNF233, ZNF345, ZNF382, ZNF383, ZNF420, ZNF433, ZNF439, ZNF461,
ZNF491, ZNF506, ZNF527, ZNF529, ZNF546, ZNF565, ZNF566, ZNF567, ZNF568, ZNF569, ZNF571, ZNF585A, ZNF585B, ZNF599, ZNF70, ZNF708, ZNF717, ZNF789, ZNF790, ZNF793, ZNF829, ZNF846, ZNF850, ZNF852, ZNF891
